Axis porcinus: curated Gene Ontology annotations
Source: UniProt-GOA
Evidence codes: ISS sequence or structural similarity

cytoplasm (cellular component, GO:0005737)
- SRY (Sex-determining region Y protein): located in, ISS

nuclear speck (cellular component, GO:0016607)
- SRY: located in, ISS

nucleus (cellular component, GO:0005634)
- SRY: located in, ISS
